CHAD (Homo sapiens): relations recorded in MSigDB transcription factor motif sets

CHAD has its expression controlled by CBFA2T2; CBFA2T3; HIF1A; LEF1; MAF; NF1; RUNX1; TCF3.